Organism: Rattus norvegicus
Source: Reactome, Enrichment Map gene sets
Note: members projected from human orthologs

Genes (6):
Pard6g, Pard3, F11r, Prkci, Pard6a, Pard6b

Pathway: Tight junction interactions
Identifier: 10185515
